Organism: Homo sapiens
Source: Harmonizome dataset DisGeNET Gene-Disease Associations
Set type: disease
Association: gene-disease associations curated from genetic association studies
Measurement: genetic association by data aggregation from genome-wide association and other genetic association studies

Genes (8):
- ESR1 (estrogen receptor 1)
- ESR2 (estrogen receptor 2)
- HIF1A (hypoxia inducible factor 1 subunit alpha)
- MTOR (mechanistic target of rapamycin kinase)
- NKX2-1 (NK2 homeobox 1)
- STK11 (serine/threonine kinase 11)
- TTF1 (transcription termination factor 1)
- VEGFA (vascular endothelial growth factor A)

Gene list: Sclerosing Hemangioma
Link: https://www.disgenet.org/browser/0/1/0/C1509148
